Organism: Homo sapiens
Source: Harmonizome dataset HMDB Metabolites of Enzymes
Set type: metabolite
Association: protein-metabolite associations by manual literature curation
Measurement: association by literature curation

Genes (34):
APOA1, APOA4, APOA5, APOB, APOC3, APOE, CD36, CEL, CES1, CETP, CPT1A, CPT1B, CPT2, DGAT1, DGAT2, LIPA, LIPC, LIPE, LIPF, LIPG, LPL, MGLL, MOGAT1, MOGAT2, MOGAT3,
MTTP, P4HB, PLB1, PNLIP, PNLIPRP1, PNLIPRP2, PNPLA3, PNPLA4, SLC27A1

Set: TG(22:1(13Z)/22:1(13Z)/22:5(7Z,10Z,13Z,16Z,19Z))
Link: http://www.hmdb.ca/metabolites/HMDB51643
